Organism: Rattus norvegicus
Source: PANTHER Pathway, Enrichment Map gene sets
Note: members projected from human orthologs

Genes (16):
Gnb1, Gngt2, Gnal, Gng12, Gng5, Gnb3, Gng10, Gnb5, Gng3, Gnb4, Gng8, Adrb3, Gnb2, Adcy7, Gng7, Adcy2

Pathway: Beta3 adrenergic receptor signaling pathway
Identifier: P04379
